GO term: ABC-type peptide transporter activity
Species: Macaca mulatta
Database: Gene Ontology annotations
Description: Catalysis of the reaction: ATP + H2O + peptide(in) = ADP + phosphate + peptide(out). Peptides exported include alpha-hemolysin, cyclolysin, colicin V and siderophores from Gram-negative bacteria, and bacteriocin, subtilin, competence factor and pediocin from Gram-positive bacteria.
Identifier: GO:0015440
Synonyms: peptide ABC transporter
Parent terms: is a ABC-type transporter activity; is a peptide transmembrane transporter activity
Child terms with annotated genes: ABC-type peptide antigen transporter activity (4)
Aspect: molecular function
Evidence codes: IBA biological aspect of ancestor; IEA electronic annotation

Genes annotated directly (5):
- ABCB9 (ATP binding cassette subfamily B member 9): enables, IEA; IBA
- MAMU-DOB (major histocompatibility complex, class II, DO beta): enables, IEA; IBA
- PSMB8 (proteasome 20S subunit beta 8): enables, IEA
- TAP1 (transporter 1, ATP binding cassette subfamily B member): enables, IEA
- TAP2 (transporter 2, ATP binding cassette subfamily B member): enables, IEA
